# Memory B cell, Undefined

Organism: Homo sapiens
Source: CellMarker 2.0
Tissue: Undefined
Condition: normal

Marker genes (13):
- CD19 (CD19 molecule): company (PMID )
- CD27 (CD27 molecule): company (PMID ); experiment (PMID 34465614)
- IgD: company (PMID )
- IgG: company (PMID )
- MS4A1 (membrane spanning 4-domains A1): experiment (PMID 34548323)
- PAX5 (paired box 5): company (PMID )
- RBPJ (recombination signal binding protein for immunoglobulin kappa J region): reported as CBF1; company (PMID )
- SPIB (Spi-B transcription factor): company (PMID )
- TLR1 (toll like receptor 1): company (PMID )
- TLR10 (toll like receptor 10): company (PMID )
- TLR2 (toll like receptor 2): company (PMID )
- TLR6 (toll like receptor 6): company (PMID )
- TLR7 (toll like receptor 7): company (PMID )

Cell Ontology: CL:0000787
Papers: B-Cell Compartmental Features and Molecular Basis for Therapy in Autoimmune Disease. Neurology(R) neuroimmunology & neuroinflammation 2021 (PMID 34465614) | A single-cell tumor immune atlas for precision oncology. Genome research 2021 (PMID 34548323)
